gamma-delta T cell activation
Sus scrofa, Gene Ontology annotations

The change in morphology and behavior of a gamma-delta T cell resulting from exposure to a mitogen, cytokine, chemokine, cellular ligand, or an antigen for which it is specific.

Identifier: GO:0046629
Synonyms: gamma-delta T lymphocyte activation; gamma-delta T-cell activation; gamma-delta T-lymphocyte activation
Parent terms: is a T cell activation
Child terms with annotated genes: gamma-delta T cell differentiation (2)
Aspect: biological process
Evidence codes: IBA biological aspect of ancestor

Genes annotated directly (1):
- A0A287B199: involved in, IBA

Further genes annotated to more specific terms (2):
SCART1, JAG2
